Relations of Homo sapiens WDR41 in curated interaction databases, through Pathway Commons

WDR41 interacts with AKAP1 (BioGRID) [PMID 34079125]; ALK (IntAct/BioGRID) [PMID 35384245]; ANPEP (BioGRID) [PMID 34709727]; APBB2 (IntAct/BioGRID) [PMID 26186194, 28514442, 33961781]; ARF6 (BioGRID) [PMID 34079125]; ARL10 (BioGRID) [PMID 35844135]; ATG101 (BioGRID) [PMID 27617292]; ATP13A3 (BioGRID) [PMID 33961781]; ATP2A1 (BioGRID) [PMID 34079125]; B3GAT1 (BioGRID) [PMID 34079125]; BCAP31 (BioGRID) [PMID 34079125]; BSG (BioGRID) [PMID 34709727]; C9orf72 (IntAct/BioGRID) [PMID 27103069, 27617292, 29950492, 30669939, 33961781]; C9orf78 (BioGRID) [PMID 35241646]; CANX (IntAct/BioGRID) [PMID 29568061]; CDC42 (BioGRID) [PMID 31871319]; CKAP4 (BioGRID) [PMID 34079125]; CLEC16A (BioGRID) [PMID 36538041]; CLEC4E (BioGRID) [PMID 34709727]; COX14 (IntAct/BioGRID) [PMID 29568061]; CXADR (BioGRID) [PMID 34079125]; CYP2C9 (BioGRID) [PMID 34079125]; DERL1 (BioGRID) [PMID 34079125]; DNAJB4 (BioGRID) [PMID 33957083]; DNAJC1 (BioGRID) [PMID 33957083].
WDR41 interacts with DNAJC16 (BioGRID) [PMID 33957083]; DNAJC25 (BioGRID) [PMID 33957083]; DNAJC7 (IntAct/BioGRID) [PMID 28514442, 33961781]; EBAG9 (BioGRID) [PMID 34079125]; ELOVL5 (BioGRID) [PMID 34079125]; EMD (BioGRID) [PMID 34079125]; EPHA8 (IntAct/BioGRID) [PMID 35384245]; ERGIC1 (BioGRID) [PMID 34079125]; EXD2 (BioGRID) [PMID 32877691]; FGFR1 (IntAct/BioGRID) [PMID 35384245]; FGFR4 (IntAct/BioGRID) [PMID 35384245]; FIS1 (BioGRID) [PMID 32877691]; FKBP8 (BioGRID) [PMID 32877691]; FURIN (BioGRID) [PMID 34709727]; GJD3 (BioGRID) [PMID 34079125]; HSD17B11 (BioGRID) [PMID 34079125]; HSD3B7 (BioGRID) [PMID 34079125]; HSPA12B (BioGRID) [PMID 33957083]; IFITM1 (BioGRID) [PMID 34709727]; IFITM3 (BioGRID) [PMID 34709727]; IGF1R (IntAct/BioGRID) [PMID 35384245]; KRAS (BioGRID) [PMID 34079125]; KRTCAP3 (BioGRID) [PMID 33961781]; LAMP1 (IntAct/BioGRID) [PMID 29568061]; LAMP2 (BioGRID) [PMID 34079125].
WDR41 interacts with LAMP3 (BioGRID) [PMID 34079125]; LAMTOR1 (BioGRID) [PMID 34079125]; LMAN1 (BioGRID) [PMID 34079125]; LNPK (BioGRID) [PMID 34079125]; LRRC59 (BioGRID) [PMID 34079125]; MARCHF5 (BioGRID) [PMID 32877691]; MARCKS (BioGRID) [PMID 34079125]; MAVS (BioGRID) [PMID 32877691]; MCM5 (BioGRID) [PMID 33961781]; MFN2 (BioGRID) [PMID 32877691]; MGST3 (IntAct/BioGRID) [PMID 29568061]; MMS19 (BioGRID) [PMID 22678362]; MRAP2 (IntAct/BioGRID) [PMID 28514442, 33961781]; MTCH1 (BioGRID) [PMID 32877691]; MTCH2 (BioGRID) [PMID 32877691]; NPHP1 (IntAct/BioGRID) [PMID 26638075]; NUP155 (BioGRID) [PMID 34079125]; OCIAD1 (BioGRID) [PMID 32877691]; OPTN (IntAct) [PMID 27103069]; OTULINL (BioGRID) [PMID 31056421]; PANX1 (BioGRID) [PMID 34079125]; PICK1 (BioGRID) [PMID 33961781]; PLEKHA4 (BioGRID) [PMID 31091453]; PLGRKT (IntAct) [PMID 29568061]; PRKACA (BioGRID) [PMID 33957083].
WDR41 interacts with PRKN (BioGRID) [PMID 35256949, 35509820]; PTBP3 (IntAct) [PMID 22575643]; PTPN1 (BioGRID) [PMID 32877691]; PTRH2 (BioGRID) [PMID 29568061]; PXMP2 (BioGRID) [PMID 34079125]; RAB11A (BioGRID) [PMID 34079125]; RAB2A (BioGRID) [PMID 34079125]; RAB35 (BioGRID) [PMID 34079125]; RAB39B (IntAct) [PMID 27103069]; RAB3B (BioGRID) [PMID 34079125]; RAB4A (BioGRID) [PMID 34079125]; RAB5A (BioGRID) [PMID 34079125]; RAB5C (BioGRID) [PMID 34079125]; RAB7A (BioGRID) [PMID 34432599]; RAB8A (IntAct) [PMID 27103069]; RAB9A (IntAct/BioGRID) [PMID 29568061, 34079125]; RAC1 (BioGRID) [PMID 31871319]; RAC3 (BioGRID) [PMID 31871319]; RB1CC1 (IntAct/BioGRID) [PMID 20562859, 34226595]; REEP5 (BioGRID) [PMID 34079125]; RHOA (BioGRID) [PMID 31871319]; RHOD (BioGRID) [PMID 31871319]; RHOG (BioGRID) [PMID 31871319]; RHOH (BioGRID) [PMID 31871319]; RHOJ (BioGRID) [PMID 31871319].
WDR41 interacts with RHOQ (BioGRID) [PMID 31871319]; RHOT2 (BioGRID) [PMID 32877691]; RMDN3 (BioGRID) [PMID 32877691]; RND2 (BioGRID) [PMID 31871319]; RPN1 (BioGRID) [PMID 34079125]; RPN2 (BioGRID) [PMID 34079125]; SEC61B (BioGRID) [PMID 34079125]; SEC62 (BioGRID) [PMID 34079125]; SEC63 (BioGRID) [PMID 33957083]; SLC25A46 (BioGRID) [PMID 32877691]; SLC27A6 (IntAct/BioGRID) [PMID 28514442, 33961781]; SMCR8 (IntAct/BioGRID) [PMID 27103069, 27617292]; SQSTM1 (IntAct) [PMID 27103069]; SSR1 (BioGRID) [PMID 34079125]; ST7 (BioGRID) [PMID 29395067]; STIM1 (BioGRID) [PMID 34079125]; STX4 (BioGRID) [PMID 34079125]; STX7 (BioGRID) [PMID 34079125]; TBK1 (IntAct) [PMID 27103069]; TCTN2 (IntAct/BioGRID) [PMID 26638075]; TGOLN2 (IntAct/BioGRID) [PMID 29568061]; TKT (IntAct/BioGRID) [PMID 28514442, 33961781]; TMEM17 (IntAct/BioGRID) [PMID 26638075]; TMEM216 (IntAct/BioGRID) [PMID 26638075]; TMPRSS11B (BioGRID) [PMID 34709727].
WDR41 interacts with TMPRSS4 (BioGRID) [PMID 34709727]; TMT1A (BioGRID) [PMID 34079125]; TOMM20 (IntAct/BioGRID) [PMID 29568061]; TOMM22 (IntAct/BioGRID) [PMID 29568061]; TRIM67 (BioGRID) [PMID 36215168]; TSPAN5 (IntAct/BioGRID) [PMID 26186194, 28514442, 33961781]; ULK1 (IntAct) [PMID 27103069].
WDR41 is in a complex with ATG101 (CORUM) [PMID 27193190]; ATG13 (CORUM) [PMID 27193190]; C9orf72 (IntAct/CORUM) [PMID 14681455, 27193190]; RB1CC1 (CORUM) [PMID 27193190]; SMCR8 (IntAct/CORUM) [PMID 14681455, 27193190]; ULK1 (CORUM) [PMID 27193190].